Organism: Caenorhabditis elegans
Source: Alliance of Genome Resources curated wild-type expression

Genes expressed here (1):
- lon-3 (Cuticle collagen lon-3): (Nematoda Life Stage, in situ reporter) PMID:12019225

Structure: H1L.apa
Anterior daughter cell of H1L.ap, fuses into postembryonic large hypodermal syncytium hyp7.
Identifier: WBbt:0004655
Parent terms: is a hyp7 precursor cell
